microRNA set: determination of pancreatic left/right asymmetry (GO:0035469)
Species: Mus musculus
Database: miEAA, GO Annotations indirect mature

microRNAs (3):
- mmu-miR-125b-2-3p
- mmu-miR-224-5p
- mmu-miR-9-5p
